Organism: Homo sapiens
Source: Harmonizome dataset CCLE Cell Line Gene Mutation Profiles
Set type: cell line
Association: gene-cell line associations by mutation of gene in cell line
Measurement: gene mutation by hybrid capture sequencing

Genes (89):
N4BP2 NCAM1 ZBTB16 SS18L1 VEGFC FANCI COL3A1 NCOA3 MMP2 NUMA1 ITPR2 NUTM1 COQ8A PTCH1 LRP1B STK25 C1QTNF12 PSEN2 TCF21 ACACA ILK MLH1 HNF1A ADAM28 CLTCL1
ADGRG4 AAK1 KLK7 PPP3CC ESR1 ATP11A MSN STK31 MAP3K1 LETM2 ALPK1 TRIM67 NUAK1 ITIH6 CNTN6 CNTN5 AKAP9 STAT5A PRKCA PTPRU NEK3 BCR CAMKV ALPK2 VAV1
RIF1 CPAMD8 GRIA3 LRP2 NR1H2 MN1 GATA2 APC NPR2 NSD3 TTN CHD9 TP53 RPS6KL1 BRSK1 PAX3 NFATC1 NFIA DBN1 AKAP12 CEP43 MAML3 EDN1 CHD1 GLI2
TP53BP1 CREB3L2 CXCL12 TRPS1 EPHA6 TRIM33 PCM1 FLI1 PIK3C2G PRKDC BIRC5 PHIP JAK2 PMS1

Set: CL14
Human lung adenocarcinoma cell line. (BRENDA Tissue and Enzyme Source Ontology, BTO_0003344)
